Organism: Mus musculus
Source: miEAA, miRPathDB GO Biological process mature

microRNAs (1):
- mmu-miR-16-5p

microRNA set: observational learning
